# calcineurin-NFAT signaling cascade

Organism: Canis lupus familiaris
Source: Gene Ontology annotations
Aspect: biological process
Evidence codes: IBA biological aspect of ancestor; IEA electronic annotation

Any intracellular signal transduction in which the signal is passed on within the cell by activation of a member of the NFAT protein family as a consequence of NFAT dephosphorylation by Ca(2+)-activated calcineurin. The cascade begins with calcium-dependent activation of the phosphatase calcineurin. Calcineurin dephosphorylates multiple phosphoserine residues on NFAT, resulting in the translocation of NFAT to the nucleus. The cascade ends with regulation of transcription by NFAT. The calcineurin-NFAT cascade lies downstream of many cell surface receptors, including G protein-coupled receptors (GPCRs) and receptor tyrosine kinases (RTKs) that signal to mobilize calcium ions (Ca2+).

Genes annotated directly (2):
- NFATC3 (nuclear factor of activated T cells 3): involved in, IEA
- AKAP5 (A-kinase anchoring protein 5): involved in, IEA

Genes annotated directly: involved in, IBA; IEA (6):
NFATC1, NFAT5, PPP3CA, NFATC4, NFATC2, NFAM1

Identifier: GO:0033173
Parent terms: is a calcineurin-mediated signaling
